Organism: Homo sapiens
Source: DSigDB
Evidence: ChEMBL activity

Targets (1):
- ADRB1 (adrenoceptor beta 1)

Compound: Bufuralol
